Organism: Homo sapiens
Source: Harmonizome dataset CTD Gene-Chemical Interactions
Set type: chemical
Association: gene-chemical associations by manual literature curation
Measurement: association by literature curation

Genes (26):
- SLC3A2 (solute carrier family 3 member 2)
- MAPK1 (mitogen-activated protein kinase 1)
- TNF (tumor necrosis factor)
- MTOR (mechanistic target of rapamycin kinase)
- PDPK1 (3-phosphoinositide dependent protein kinase 1)
- BDNF (brain derived neurotrophic factor)
- RELA (RELA proto-oncogene, NF-kB subunit)
- IFNG (interferon gamma)
- IKBKB (inhibitor of nuclear factor kappa B kinase subunit beta)
- IL2 (interleukin 2)
- IL4 (interleukin 4)
- MAPK3 (mitogen-activated protein kinase 3)
- BAX (BCL2 associated X, apoptosis regulator)
- GRIN2B (glutamate ionotropic receptor NMDA type subunit 2B)
- IL6 (interleukin 6)
- ABCB1 (ATP binding cassette subfamily B member 1)
- AKT1 (AKT serine/threonine kinase 1)
- CD69 (CD69 molecule)
- PTGS2 (prostaglandin-endoperoxide synthase 2)
- VEGFA (vascular endothelial growth factor A)
- SLC7A1 (solute carrier family 7 member 1)
- NFKBIA (NFKB inhibitor alpha)
- PLAT (plasminogen activator, tissue type)
- CREBBP (CREB binding lysine acetyltransferase)
- CXCL8 (C-X-C motif chemokine ligand 8)
- BCL2 (BCL2 apoptosis regulator)

Gene list: Amino Acids, Peptides, and Proteins
Link: http://ctdbase.org/detail.go?type=chem&acc=D000602
